Term: ICD10:I70
Species: Homo sapiens
Database: DISEASES (Jensen lab), knowledge channel; confidence from 1 to 5

Genes annotated directly: confidence 4, UniProtKB-KW (8):
- ABCA1 (ATP binding cassette subfamily A member 1)
- APOA1 (apolipoprotein A1)
- APOB (apolipoprotein B)
- APOBR (apolipoprotein B receptor)
- CETP (cholesteryl ester transfer protein)
- LDLRAP1 (low density lipoprotein receptor adaptor protein 1)
- LPA (lipoprotein(a))
- RSAD2 (radical S-adenosyl methionine domain containing 2)
